Disease: neurodevelopmental disorder with progressive spasticity and brain abnormalities
Species: Homo sapiens
Database: Alliance of Genome Resources disease annotations
Description: An autosomal recessive intellectual developmental disorder characterized by global developmental delay with moderate to severely impaired intellectual development, poor or absent speech, hypotonia, and delayed walking or inability to walk that has material basis in homozygous or compound heterozygous mutation in the EEFSEC gene on chromosome 3q21.
Identifier: DOID:0070816
Synonyms: NEDPSB
Parent terms: is a autosomal recessive intellectual developmental disorder; is a Nervous System Malformations; is a Muscle Spasticity
Evidence codes: IAGP association of genotype and phenotype

Associated genes (1):
- EEFSEC (eukaryotic elongation factor, selenocysteine-tRNA specific): implicated, IAGP
